Membrane spanning 4-domains (MS4)
Homo sapiens, HGNC gene groups

References: PMID:20186339.

Identifier: HGNC group 958

Members (18):
- MS4A10 (membrane spanning 4-domains A10)
- TMEM176A (transmembrane protein 176A)
- MS4A8 (membrane spanning 4-domains A8)
- MS4A5 (membrane spanning 4-domains A5)
- MS4A7 (membrane spanning 4-domains A7)
- MS4A3 (membrane spanning 4-domains A3)
- TMEM176B (transmembrane protein 176B)
- MS4A6E (membrane spanning 4-domains A6E)
- MS4A4A (membrane spanning 4-domains A4A)
- MS4A14 (membrane spanning 4-domains A14)
- MS4A12 (membrane spanning 4-domains A12)
- MS4A15 (membrane spanning 4-domains A15)
- MS4A13 (membrane spanning 4-domains A13)
- MS4A2 (membrane spanning 4-domains A2)
- MS4A6A (membrane spanning 4-domains A6A)
- MS4A1 (membrane spanning 4-domains A1)
- MS4A4E (membrane spanning 4-domains A4E)
- MS4A18 (membrane spanning 4-domains A18)
